Organism: Homo sapiens
Source: Harmonizome dataset Pathway Commons Protein-Protein Interactions
Set type: interacting protein
Association: protein-protein associations from low-throughput or high-throughput protein-protein interaction data
Measurement: association by data aggregation

Genes (399):
SEC23B, COPE, GLUD1, NARS1, NDUFA2, MDN1, FN1, KRT10, OLA1, RPS10, EIF4A1, PICALM, VCL, MAPRE1, MRPS28, ARPC3, ITGAV, SUPT5H, MPP1, NUP205, KRT31, KIDINS220, HSPA1B, XRCC6, IGF2BP3,
DHX15, SET, RPL10A, NACA, RPL8, ILK, EIF5, RPS7, GSTO1, ACTN4, SIPA1, PAICS, CCT5, SNU13, KRT5, FAU, SF3B1, BROX, MYL6, RPL23A, SAR1A, PSMA6, SNRPE, FLOT1, GLRX3,
IMPDH2, XPO1, ATP5F1A, COPB1, SRI, HNRNPK, AFDN, RPLP2, UBE2N, BMP2K, RPA2, LASP1, PDLIM5, NPM1, POLR1C, DIAPH1, YWHAG, YES1, PAFAH1B2, SEPTIN9, PSMB3, SMCHD1, NAPA, PPID, RCC2,
PSMA2, BZW2, RPL13A, H2AZ2, QKI, VPS28, PFKP, SPTBN1, ESYT1, CCT2, ACTBL2, PSMG1, LDHA, RBBP4, HNRNPF, SEPTIN2, SYNCRIP, CBX3, YWHAQ, KARS1, CAND1, ARHGEF1, MCM2, RSU1, RPS15,
SNAP23, PDAP1, CKAP5, SEC22B, NUCLEOLIN, RPS24, UBC, TTLL12, FARSB, KPNB1, PA2G4, U2AF1, ACTR3, PRPF19, STX4, PRKCB, FDFT1, APOBEC3C, C1QBP, SUMO2, CACYBP, RPL15, RPL12, SNRPB, PDCD5,
HMGA1, LDHB, NOP58, PDCD10, TFAM, GNAI3, CPNE1, SNRPD3, ERLIN2, RPS26, ANP32B, STIP1, ZW10, KRT2, XRCC5, SLC3A2, KANK2, RPL29, PHGDH, MYH9, MSN, GTPBP4, NHP2, MRPS34, FLOT2,
G6PD, RTRAF, H1-5, NDUFV2, PTGES3, RAP2B, RPS16, PCNA, IGF2R, CLTC, DDX47, LRRC59, PGAM5, GART, KRT18, DIMT1, USP39, PGK1, MCM3, HSPG2, ACACA, CSNK2B, TKT, RALY, RAE1,
PSMD11, DDX1, ENO1, SNRNP70, RPL36, MYH10, EIF3K, STXBP3, NDUFA5, ESYT2, CORO1B, UBE2M, MRPL13, CCT4, IQGAP1, RNH1, PDIA6, STON2, TLN1, NDUFA9, IPO5, TTC9C, RPL31, MYL4, GDI2,
YBX1, MRTO4, PSMB2, POLR2C, CPSF7, PRMT1, PKM, HNRNPDL, AP2M1, ATP5F1C, TPR, DNAJB1, HDAC1, TUBB6, PELP1, TARS1, KRT1, SF1, BAG2, RCC1, HSPA5, CSNK2A1, VPS35, PHB1, ITGB1,
SND1, TUBB4B, H2BC11, AARS1, PSMA5, ITGA5, PSMG2, PPP1CA, RPL28, FERMT3, SUB1, RPL35, MDH2, YTHDF2, CLIC5, PDHB, GAR1, EEF1B2, EMG1, SRSF9, RPL6, CORO1C, ANXA2, SRSF3, CELF2,
SRSF1, TPM3, YWHAE, AP2A1, ZYX, PUF60, RPN1, SMAP2, SSBP1, PSMC6, RPL27A, EEF2, RAB35, SCRIB, H2BC12L, PPP2R1A, RPA1, LSM12, GSTK1, PRPS2, CFL1, ANXA1, MCM6, IPO4, UBE2L3,
PPP2CA, ARPC4, VAPA, EPN1, RAP1B, RPL24, AP2B1, FLNA, ALDOA, CLTB, IDI1, TFRC, CLNS1A, ALYREF, FUS, CPSF6, ATP6V1B2, AHNAK, FSCN1, ACLY, YWHAH, PFKL, H2AC1, CAP1, ITGA4,
AP2A2, COMT, NUP210, NAPG, CAPZA1, MACF1, RPL21, MRPS23, LRBA, RAB5C, RAB11B, HMGB2, MYL12B, BAG6, FEN1, LGALS1, RAB7A, PRDX6, RPL14, NAA15, QARS, CAPZB, RPL5, RBM12, TGM2,
DAB2, RAC1, EFTUD2, CLIC2, NDUFS3, DDX18, PSMB5, STOM, SF3A3, RUVBL2, YWHAB, ECPAS, KPNA2, SLC25A1, ILF3, NCBP1, DLD, USP15, ELAVL1, APP, EIF2S3, SEC61B, LCP1, VASP, RPL7,
EIF3B, ACOT13, CNOT1, HNRNPH2, SEC24C, MRPS6, RAB10, EPB41, NECAP2, PRPF4, RPL4, PI4KA, SNRPA, NAT10, YWHAZ, SSB, PSMB1, DDX6, VPS26A, FLNB, EIF3F, EPS15, EIF5B, ALDH1B1, AKR1C1,
ARF6, PRMT5, ST13, HADHA, TK1, HMGB1, GMPS, ATP5F1B, PSMD13, RTCB, TRAP1, ABCF1, DHX30, PRDX3, CNN2, MAP4, ARL2, RPS25, RPS23, SRP14, AIMP2, BAG3, EIF4H, NUP155

Gene set: GALE
UDP-galactose-4-epimerase. This gene encodes UDP-galactose-4-epimerase which catalyzes two distinct but analogous reactions: the epimerization of UDP-glucose to UDP-galactose, and the epimerization of UDP-N-acetylglucosamine to UDP-N-acetylgalactosamine. The bifunctional nature of the enzyme has the important metabolic consequence that mutant cells (or individuals) are dependent not only on exogenous galactose, but also on exogenous N-acetylgalactosamine as a necessary precursor for the synthesis of glycoproteins and glycolipids. Mutations in this gene result in epimerase-deficiency galactosemia, also referred to as galactosemia type 3, a disease characterized by liver damage, early-onset cataracts, deafness and mental retardation, with symptoms ranging from mild ('peripheral' form) to severe ('generalized' form). Multiple alternatively spliced transcripts encoding the same protein have been identified. [provided by RefSeq, Jul 2008] (NCBI Entrez Gene Database, 2582)
Link: http://www.ncbi.nlm.nih.gov/gene/2582
